Organism: Caenorhabditis elegans
Source: WormEnrichr library Anatomic Associations WormBase 2018
Set type: genes associated with an anatomical structure

Genes (30):
cdf-1, lin-36, daf-12, lin-25, egl-18, dab-1, alx-1, dre-1, let-765, eps-8, lin-12, vang-1, mom-2, dep-1, mir-84, egl-17, ceh-20, plx-1, ect-2, sel-2, lin-17, eor-1, mab-5, ddb-1, lst-5,
cki-2, eor-2, cwn-2, sur-2, smp-1

Gene set: P7.pap(WBbt:0007264)
